Organism: Homo sapiens
Source: miEAA, GO Annotations indirect mature

microRNAs (214):
hsa-let-7a-2-3p hsa-let-7a-5p hsa-let-7b-5p hsa-let-7c-5p hsa-let-7e-5p hsa-let-7g-3p hsa-let-7g-5p hsa-miR-100-5p hsa-miR-106a-3p hsa-miR-106a-5p hsa-miR-106b-5p hsa-miR-1179 hsa-miR-1183 hsa-miR-1200 hsa-miR-122-3p hsa-miR-1236-3p hsa-miR-1237-3p hsa-miR-124-3p hsa-miR-1247-3p hsa-miR-1248 hsa-miR-1273h-5p hsa-miR-1281 hsa-miR-129-5p hsa-miR-1304-3p hsa-miR-1307-3p
hsa-miR-141-5p hsa-miR-142-3p hsa-miR-148a-3p hsa-miR-148b-3p hsa-miR-149-3p hsa-miR-150-5p hsa-miR-153-3p hsa-miR-17-3p hsa-miR-17-5p hsa-miR-181b-5p hsa-miR-181d-5p hsa-miR-186-3p hsa-miR-18a-3p hsa-miR-191-3p hsa-miR-1911-3p hsa-miR-1913 hsa-miR-192-5p hsa-miR-193a-3p hsa-miR-193b-3p hsa-miR-196a-5p hsa-miR-1976 hsa-miR-200a-3p hsa-miR-204-5p hsa-miR-205-5p hsa-miR-20a-5p
hsa-miR-20b-5p hsa-miR-21-5p hsa-miR-212-5p hsa-miR-215-5p hsa-miR-218-5p hsa-miR-219a-1-3p hsa-miR-22-3p hsa-miR-24-3p hsa-miR-26b-5p hsa-miR-302a-3p hsa-miR-302b-3p hsa-miR-302b-5p hsa-miR-302c-3p hsa-miR-302d-3p hsa-miR-302d-5p hsa-miR-302e hsa-miR-30a-5p hsa-miR-30b-3p hsa-miR-30c-1-3p hsa-miR-30c-2-3p hsa-miR-30c-5p hsa-miR-3122 hsa-miR-3152-3p hsa-miR-3174 hsa-miR-3177-5p
hsa-miR-32-5p hsa-miR-320a-3p hsa-miR-324-3p hsa-miR-328-3p hsa-miR-338-3p hsa-miR-34a-5p hsa-miR-34c-5p hsa-miR-3677-5p hsa-miR-3680-3p hsa-miR-3689a-3p hsa-miR-3689b-3p hsa-miR-3689c hsa-miR-372-3p hsa-miR-373-3p hsa-miR-374c-3p hsa-miR-383-3p hsa-miR-3913-5p hsa-miR-4252 hsa-miR-4275 hsa-miR-4284 hsa-miR-4324 hsa-miR-4424 hsa-miR-4433b-3p hsa-miR-4436a hsa-miR-4460
hsa-miR-4485-5p hsa-miR-449a hsa-miR-449b-5p hsa-miR-4509 hsa-miR-450a-1-3p hsa-miR-450b-5p hsa-miR-452-3p hsa-miR-4638-5p hsa-miR-4645-5p hsa-miR-4668-5p hsa-miR-4673 hsa-miR-4682 hsa-miR-4691-5p hsa-miR-4699-3p hsa-miR-4707-3p hsa-miR-4722-3p hsa-miR-4727-3p hsa-miR-4728-5p hsa-miR-4731-5p hsa-miR-4733-3p hsa-miR-4742-5p hsa-miR-4744 hsa-miR-4757-5p hsa-miR-4772-3p hsa-miR-4778-3p
hsa-miR-4793-5p hsa-miR-4798-5p hsa-miR-486-3p hsa-miR-5000-3p hsa-miR-507 hsa-miR-5089-5p hsa-miR-512-3p hsa-miR-5193 hsa-miR-5196-3p hsa-miR-519d-3p hsa-miR-520a-3p hsa-miR-520b-3p hsa-miR-520c-3p hsa-miR-520d-3p hsa-miR-520e-3p hsa-miR-520g-3p hsa-miR-520h hsa-miR-526b-3p hsa-miR-544b hsa-miR-548a-3p hsa-miR-548ae-3p hsa-miR-548ah-3p hsa-miR-548aj-3p hsa-miR-548am-3p hsa-miR-548aq-3p
hsa-miR-548ar-3p hsa-miR-548av-3p hsa-miR-548az-3p hsa-miR-548c-3p hsa-miR-548e-3p hsa-miR-548f-3p hsa-miR-548j-3p hsa-miR-548u hsa-miR-548x-3p hsa-miR-557 hsa-miR-5589-5p hsa-miR-5693 hsa-miR-571 hsa-miR-595 hsa-miR-6072 hsa-miR-6089 hsa-miR-619-5p hsa-miR-642a-3p hsa-miR-642b-3p hsa-miR-648 hsa-miR-6506-5p hsa-miR-6513-5p hsa-miR-6515-3p hsa-miR-652-3p hsa-miR-660-3p
hsa-miR-670-3p hsa-miR-6727-3p hsa-miR-6741-3p hsa-miR-6744-3p hsa-miR-6747-3p hsa-miR-6749-3p hsa-miR-6753-5p hsa-miR-6778-3p hsa-miR-6779-5p hsa-miR-6780a-5p hsa-miR-6785-5p hsa-miR-6788-5p hsa-miR-6790-3p hsa-miR-6791-3p hsa-miR-6792-3p hsa-miR-6798-5p hsa-miR-6799-5p hsa-miR-6807-5p hsa-miR-6809-5p hsa-miR-6821-3p hsa-miR-6829-3p hsa-miR-6868-3p hsa-miR-6870-3p hsa-miR-6878-3p hsa-miR-6881-3p
hsa-miR-6883-5p hsa-miR-6890-3p hsa-miR-6891-3p hsa-miR-7106-5p hsa-miR-7161-5p hsa-miR-7977 hsa-miR-8084 hsa-miR-877-3p hsa-miR-887-5p hsa-miR-891b hsa-miR-92a-3p hsa-miR-92b-3p hsa-miR-93-5p hsa-miR-98-5p

microRNA set: alphav-beta3 integrin-HMGB1 complex (GO:0035868)
